# regulation of pro-B cell differentiation

Organism: Xenopus tropicalis
Source: Gene Ontology annotations
Aspect: biological process
Evidence codes: ISS sequence or structural similarity

Any process that modulates the frequency, rate or extent of pro-B cell differentiation.

Genes annotated directly (1):
- flcn (folliculin): acts upstream of or within, ISS

Identifier: GO:2000973
Synonyms: regulation of pro-B lymphocyte differentiation
Parent terms: is a regulation of lymphoid progenitor cell differentiation
Regulates: regulates pro-B cell differentiation
